Disease: primary hypomagnesemia
Species: Mus musculus
Database: Alliance of Genome Resources disease annotations
Description: A metal metabolism disorder characterized by very low serum magnesium levels often with secondary hypocalcemia with onset typically in the first months of life.
Identifier: DOID:0060879
Synonyms: familial hypomagnesemia with hypercalciuria and nephrocalcinosis; HOMG; magnesium deficiencies; magnesium deficiency; primary familial hypomagnesemia
Parent terms: is a nutritional deficiency disease; is a metal metabolism disorder
Child terms with annotated genes: renal hypomagnesemia 3 (1); renal hypomagnesemia 5 with ocular involvement (1); renal hypomagnesemia 4 (1); intestinal hypomagnesemia 1 (1); renal hypomagnesemia 6 (1); renal hypomagnesemia 2 (1); renal hypomagnesemia 7, with or without dilated cardiomyopathy (1)
Evidence codes: IEA electronic annotation

Associated genes (2):
- Egf (epidermal growth factor): implicated via orthology, IEA based on EGF (Hsa)
- Osgep (O-sialoglycoprotein endopeptidase): implicated via orthology, IEA based on KAE1 (Sce)

Further genes annotated to more specific terms (6):
Cldn16, Cnnm2, Trpm6, Cldn19, Fxyd2, Rragd
